negative regulation of keratinocyte differentiation
Canis lupus familiaris, Gene Ontology annotations

Any process that stops, prevents, or reduces the frequency, rate or extent of keratinocyte differentiation.

Identifier: GO:0045617
Synonyms: down regulation of keratinocyte differentiation; down-regulation of keratinocyte differentiation; downregulation of keratinocyte differentiation
Parent terms: is a negative regulation of epidermal cell differentiation; is a regulation of keratinocyte differentiation; is a negative regulation of multicellular organismal process
Regulates: negatively regulates keratinocyte differentiation
Aspect: biological process
Evidence codes: IEA electronic annotation

Genes annotated directly (3):
- SRSF6 (serine and arginine rich splicing factor 6): involved in, IEA
- SHOC2 (SHOC2 leucine rich repeat scaffold protein): involved in, IEA
- EXTL3 (exostosin like glycosyltransferase 3): involved in, IEA
